GO term: positive regulation of cyclin-dependent protein serine/threonine kinase activity
Species: Nakaseomyces glabratus CBS 138
Database: Gene Ontology annotations
Description: Any process that activates or increases the frequency, rate or extent of CDK activity.
Identifier: GO:0045737
Parent terms: is a regulation of cyclin-dependent protein serine/threonine kinase activity; is a positive regulation of cell cycle; is a positive regulation of protein serine/threonine kinase activity; is a positive regulation of cyclin-dependent protein kinase activity
Aspect: biological process
Evidence codes: IEA electronic annotation

Genes annotated directly (1):
- CAGL0K06369g: acts upstream of or within, IEA
